Organism: Mus musculus
Source: miEAA, miRTarBase mature

microRNAs (1):
- mmu-miR-425-5p

microRNA set: Ppp4r4
